Gene set: abnormal epididymis weight
Species: Mus musculus (genes given as human orthologs)
Database: Harmonizome dataset MPO Gene-Phenotype Associations
Description: anomaly in the average weight of the elongated structure connected to the posterior surface of the testis that transports, stores, and matures spermatozoa between testis and vas deferens (Mammalian Phenotype Ontology, MP_0004927)
Link: http://www.informatics.jax.org/searches/Phat.cgi?id=MP:0004927
Set type: phenotype
Association: gene-phenotype associations from phenotyping studies of knockout mice
Measurement: association by various assays depending on phenotype

Genes (27):
ADGRG2, ADIPOR2, AHR, AR, ATAT1, BGLAP, CHST8, CIP2A, CXCR2, ENO4, FOXI1, FSHR, GHR, HEXB, HSF2, KISS1R, KIT, LGR4, LHCGR, LOC101929327, MARK2, NR0B2, NR5A2, PSAP, RXFP1,
SLC22A5, SULT1E1
